# Neuron, Eye

Organism: Mus musculus
Source: CellMarker 2.0
Tissue: Eye
Condition: normal

Marker genes (4):
- Isl1 (ISL1 transcription factor, LIM/homeodomain): experiment (PMID 33712461)
- Pou4f1 (POU domain, class 4, transcription factor 1): reported as Brn3a; experiment (PMID 33712461)
- Pou4f2 (POU domain, class 4, transcription factor 2): reported as Brn3b; experiment (PMID 33712461)
- Rbpms (RNA binding protein gene with multiple splicing): experiment (PMID 33712461)

Cell Ontology: CL:0000540
Papers: Atoh7-independent specification of retinal ganglion cell identity. Science advances 2021 (PMID 33712461)
